Abnormal circulating renin concentration
Homo sapiens, Human Phenotype Ontology gene annotations

A deviation from the normal concentration of renin in the blood, a central hormone in the control of blood pressure and various other physiological functions.

Identifier: HP:0040084
Synonyms: Abnormal circulating renin; Abnormal plasma renin
Parent terms: is a Abnormality of renin-angiotensin system
Child terms with annotated genes: Increased circulating renin concentration (19); Decreased circulating renin concentration (15)

Genes with this phenotype in their diseases (3):
- CLCN2 (chloride voltage-gated channel 2): Familial hyperaldosteronism type II (ORPHA:404, very frequent)
- CACNA1D (calcium voltage-gated channel subunit alpha1 D): Primary hyperaldosteronism-seizures-neurological abnormalities syndrome (ORPHA:369929, obligate)
- KCNJ5 (potassium inwardly rectifying channel subfamily J member 5): Familial hyperaldosteronism type III (ORPHA:251274, obligate)

Genes in whose patients this phenotype was looked for and not seen (5):
- MRAP (melanocortin 2 receptor accessory protein): glucocorticoid deficiency 2 (OMIM:607398, 0/1)
- SEC61A1 (SEC61 translocon subunit alpha 1): hyperuricemic nephropathy, familial juvenile type 4 (OMIM:617056, 0/2)
- NNT (nicotinamide nucleotide transhydrogenase): glucocorticoid deficiency 4 (OMIM:614736, 0/15)
- MC2R (melanocortin 2 receptor): glucocorticoid deficiency 1 (OMIM:202200, 0/1)
- GNAS (GNAS complex locus): McCune-Albright syndrome (OMIM:174800, 0/1)

Further genes annotated to more specific terms (27):
- CASR (calcium sensing receptor)
- HSD3B2 (hydroxy-delta-5-steroid dehydrogenase, 3 beta- and steroid delta-isomerase 2)
- CYP11B1 (cytochrome P450 family 11 subfamily B member 1)
- CYP11B2 (cytochrome P450 family 11 subfamily B member 2)
- CYP17A1 (cytochrome P450 family 17 subfamily A member 1)
- SCNN1G (sodium channel epithelial 1 subunit gamma)
- KCNJ16 (potassium inwardly rectifying channel subfamily J member 16)
- CLCNKA (chloride voltage-gated channel Ka)
- WNK1 (WNK lysine deficient protein kinase 1)
- SCNN1B (sodium channel epithelial 1 subunit beta)
- HSD11B1 (hydroxysteroid 11-beta dehydrogenase 1)
- H6PD (hexose-6-phosphate dehydrogenase/glucose 1-dehydrogenase)
- SLC12A1 (solute carrier family 12 member 1)
- SCNN1A (sodium channel epithelial 1 subunit alpha)
- CYP11A1 (cytochrome P450 family 11 subfamily A member 1)
- HSD11B2 (hydroxysteroid 11-beta dehydrogenase 2)
- KCNJ10 (potassium inwardly rectifying channel subfamily J member 10)
- INSR (insulin receptor)
- CLCNKB (chloride voltage-gated channel Kb)
- KCNJ1 (potassium inwardly rectifying channel subfamily J member 1)
- BSND (barttin CLCNK type accessory subunit beta)
- MAGED2 (MAGE family member D2)
- SLC26A3 (solute carrier family 26 member 3)
- SLC12A3 (solute carrier family 12 member 3)
- AVPR2 (arginine vasopressin receptor 2)
- POR (cytochrome p450 oxidoreductase)
- NR3C2 (nuclear receptor subfamily 3 group C member 2)
